Long-term potentiation
Rattus norvegicus, miEAA, KEGG mature

microRNAs (10):
- rno-miR-499-5p
- rno-miR-139-5p
- rno-miR-132-3p
- rno-miR-181d-3p
- rno-miR-145-5p
- rno-miR-181a-5p
- rno-miR-1-3p
- rno-miR-290
- rno-let-7a-5p
- rno-miR-30c-5p
